microRNA set: negative regulation of protein binding (GO:0032091)
Species: Rattus norvegicus
Database: miEAA, GO Annotations indirect mature

microRNAs (9):
rno-miR-350, rno-let-7a-5p, rno-miR-30a-5p, rno-miR-450a-5p, rno-miR-18a-5p, rno-miR-132-3p, rno-miR-17-5p, rno-miR-27a-3p, rno-miR-29a-3p
